# mmu-miR-3099-3p

Organism: Mus musculus
Source: DIANA-TarBase v9

Targets supported by HITS-CLIP (6):
Afg3l2, Khsrp, Rnft1, Rtraf, Slc6a8, Socs1
